# Gonadal dysgenesis XX type deafness

Organism: Homo sapiens
Source: DisGeNET, curated associations
Class: Disease or Syndrome; Congenital Abnormality

Associated genes (7):
- LARS2 (leucyl-tRNA synthetase 2, mitochondrial): score 0.76; CLINGEN, GENOMICS_ENGLAND, ORPHANET; 10 papers
- CLPP (caseinolytic mitochondrial matrix peptidase proteolytic subunit): score 0.74; GENOMICS_ENGLAND, ORPHANET; 1 papers
- HSD17B4 (hydroxysteroid 17-beta dehydrogenase 4): score 0.63; CLINGEN, CTD, GENOMICS_ENGLAND, ORPHANET; 10 papers
- HARS2 (histidyl-tRNA synthetase 2, mitochondrial): score 0.35; ORPHANET; 1 papers
- TWNK (twinkle mtDNA helicase): score 0.35; ORPHANET; 1 papers
- ERAL1 (Era like 12S mitochondrial rRNA chaperone 1): score 0.31; ORPHANET; 1 papers
- SGO2 (shugoshin 2): score 0.31; GENOMICS_ENGLAND; 1 papers

UMLS: C0685838
